Organism: Rattus norvegicus
Source: Alliance of Genome Resources disease annotations
Evidence codes: IEA electronic annotation

Associated genes (1):
- Pdcd1 (programmed cell death 1): implicated via orthology, IEA based on PDCD1 (Hsa)

Disease: infantile onset multisystem autoimmune disease 4
An infantile onset multisystem autoimmune disease characterized by onset of various autoimmune diseases in early childhood that has material basis in homozygous mutation in the PDCD1 gene on chromosome 2q37.
Identifier: DOID:0061163
Synonyms: AIMTBS; autoimmune disease with susceptibility to mycobacterium tuberculosis
Parent terms: is a autosomal recessive disease; is a infantile onset multisystem autoimmune disease; is a tuberculosis
